Organism: Schizosaccharomyces pombe
Source: Gene Ontology annotations
Aspect: biological process
Evidence codes: IBA biological aspect of ancestor; IMP mutant phenotype

Genes annotated directly (1):
- sgf73 (SAGA complex deubiquitinating submodule subunit Sgf73): involved in, IMP PMID:26443059; IBA

GO term: RITS complex assembly
The aggregation, arrangement and bonding together of a set of components to form a RITS complex.
Identifier: GO:1904802
Synonyms: RITS complex formation
Parent terms: is a protein-RNA complex assembly
